# non-membrane spanning protein tyrosine phosphatase activity

Organism: Drosophila melanogaster
Source: Gene Ontology annotations
Aspect: molecular function
Evidence codes: IBA biological aspect of ancestor; IDA direct assay; IEA electronic annotation; IMP mutant phenotype; NAS non-traceable author statement; TAS traceable author statement

Catalysis of the reaction: non-membrane spanning protein tyrosine phosphate + H2O = non-membrane spanning protein tyrosine + phosphate.

Genes annotated directly (8):
- csw (corkscrew): enables, NAS PMID:1638629; IMP (has input sty) PMID:16481357; IDA PMID:18849586; IDA (has input dos; part of sevenless signaling pathway; part of R7 cell fate commitment) PMID:8681384; 2 more
- eya (eyes absent): enables, IDA PMID:14628053
- primo-1 (primo-1): enables, IEA
- primo-2 (primo-2): enables, IEA
- PTP-ER (Protein tyrosine phosphatase-ERK/Enhancer of Ras1): enables, TAS PMID:10394362
- Ptp61F (Protein tyrosine phosphatase 61F): enables, IDA PMID:22825871; IBA
- Ptpmeg (Protein tyrosine phosphatase Meg): enables, IDA PMID:22825871
- Ptpmeg2 (Protein tyrosine phosphatase Meg2): enables, IDA PMID:22825871

Shown not to apply (2):
- mop (myopic): enables, IDA PMID:22825871
- Pez (Pez): enables, IDA PMID:22825871

Identifier: GO:0004726
Parent terms: is a protein tyrosine phosphatase activity
